dense core granule maturation
Homo sapiens, Gene Ontology annotations

Steps required to transform a dense core granule generated at the trans-Golgi network into a fully formed and transmissible dense core granule. Dense core granule maturation proceeds through clathrin-mediated membrane remodeling events and is essential for efficient processing of cargo within dense core granules as well as for removing factors that might otherwise interfere with dense core granule trafficking and exocytosis.

Identifier: GO:1990502
Synonyms: dense core vesicle maturation
Parent terms: is a secretory granule maturation
Aspect: biological process
Evidence codes: IEA electronic annotation; IGI genetic interaction; IMP mutant phenotype

Genes annotated directly (3):
- PTPRN (protein tyrosine phosphatase receptor type N): involved in, IGI with UniProtKB:Q6P4T1 (occurs in type B pancreatic cell) PMID:24843546
- BAIAP3 (BAI1 associated protein 3): involved in, IMP PMID:28626000
- SNX19 (sorting nexin 19): involved in, IGI with UniProtKB:Q6P4T1 (occurs in type B pancreatic cell) PMID:24843546; IEA
